# SIM1-related Prader-Willi-like syndrome ORPHA:398079

Organism: Homo sapiens
Source: Enrichr library Orphanet Augmented 2021
Set type: genes associated with a disease
Resource: http://www.orphadata.org/

Genes (101):
- AC009336
- ADAMTS1 (ADAM metallopeptidase with thrombospondin type 1 motif 1)
- ADAMTS2 (ADAM metallopeptidase with thrombospondin type 1 motif 2)
- ADAMTS5 (ADAM metallopeptidase with thrombospondin type 1 motif 5)
- ADAMTSL1 (ADAMTS like 1)
- ADGRL2 (adhesion G protein-coupled receptor L2)
- AGTR1 (angiotensin II receptor type 1)
- ASB5 (ankyrin repeat and SOCS box containing 5)
- BICC1 (BicC family RNA binding protein 1)
- BMPER (BMP binding endothelial regulator)
- BNC2 (basonuclin zinc finger protein 2)
- CACNA2D1 (calcium voltage-gated channel auxiliary subunit alpha2delta 1)
- CALHM5 (calcium homeostasis modulator family member 5)
- CAV3 (caveolin 3)
- CAVIN4 (caveolae associated protein 4)
- CCDC8 (coiled-coil domain containing 8 subunit of 3M complex)
- CDK15 (cyclin dependent kinase 15)
- CEP112 (centrosomal protein 112)
- CFL2 (cofilin 2)
- COL14A1 (collagen type XIV alpha 1 chain)
- DZIP1 (DAZ interacting zinc finger protein 1)
- EBF2 (EBF transcription factor 2)
- EBF3 (EBF transcription factor 3)
- EML1 (EMAP like 1)
- EMX2 (empty spiracles homeobox 2)
- EN1 (engrailed homeobox 1)
- ENPP1 (ectonucleotide pyrophosphatase/phosphodiesterase 1)
- FAT4 (FAT atypical cadherin 4)
- FBN1 (fibrillin 1)
- FERMT2 (FERM domain containing kindlin 2)
- FGF2 (fibroblast growth factor 2)
- FIGN (fidgetin, microtubule severing factor)
- FNDC1 (fibronectin type III domain containing 1)
- FOXP2 (forkhead box P2)
- GDF6 (growth differentiation factor 6)
- GDNF (glial cell derived neurotrophic factor)
- GFRA1 (GDNF family receptor alpha 1)
- GLT8D2 (glycosyltransferase 8 domain containing 2)
- GPC6 (glypican 6)
- GUCY1A2 (guanylate cyclase 1 soluble subunit alpha 2)
- HMCN1 (hemicentin 1)
- HOXC10 (homeobox C10)
- HOXC6 (homeobox C6)
- HOXC8 (homeobox C8)
- HOXC9 (homeobox C9)
- HOXD10 (homeobox D10)
- HOXD3 (homeobox D3)
- HOXD4 (homeobox D4)
- HOXD8 (homeobox D8)
- HOXD9 (homeobox D9)
- JCAD (junctional cadherin 5 associated)
- KCNJ8 (potassium inwardly rectifying channel subfamily J member 8)
- KCNK2 (potassium two pore domain channel subfamily K member 2)
- KLHL41 (kelch like family member 41)
- LAMA4 (laminin subunit alpha 4)
- LBX1 (ladybird homeobox 1)
- LMCD1 (LIM and cysteine rich domains 1)
- LOX (lysyl oxidase)
- LRCH2 (leucine rich repeats and calponin homology domain containing 2)
- MAB21L1 (mab-21 like 1)
- MYF6 (myogenic factor 6)
- MYH1 (myosin heavy chain 1)
- MYH2 (myosin heavy chain 2)
- MYOD1 (myogenic differentiation 1)
- NID2 (nidogen 2)
- NLGN1 (neuroligin 1)
- PAX3 (paired box 3)
- PCDH18 (protocadherin 18)
- PDZRN3 (PDZ domain containing ring finger 3)
- PITX2 (paired like homeodomain 2)
- POPDC1 (popeye domain cAMP effector 1)
- PPP2R3A (protein phosphatase 2 regulatory subunit B''alpha)
- PRKD1 (protein kinase D1)
- PRKG1 (protein kinase cGMP-dependent 1)
- PRRX1 (paired related homeobox 1)
- PTGFR (prostaglandin F receptor)
- PTPN14 (protein tyrosine phosphatase non-receptor type 14)
- PTPRG (protein tyrosine phosphatase receptor type G)
- PTPRQ (protein tyrosine phosphatase receptor type Q)
- PYGO1 (pygopus family PHD finger 1)
- RASSF8 (Ras association domain family member 8)
- RBMS3 (RNA binding motif single stranded interacting protein 3)
- RNF150 (ring finger protein 150)
- RUNX1T1 (RUNX1 partner transcriptional co-repressor 1)
- SEMA3D (semaphorin 3D)
- SIM1 (SIM bHLH transcription factor 1)
- SIX1 (SIX homeobox 1)
- SLC16A2 (solute carrier family 16 member 2)
- SLIT2 (slit guidance ligand 2)
- SULF1 (sulfatase 1)
- SYPL2 (synaptophysin like 2)
- TBX15 (T-box transcription factor 15)
- TBX18 (T-box transcription factor 18)
- TENM3 (teneurin transmembrane protein 3)
- TMEM47 (transmembrane protein 47)
- TRPC4 (transient receptor potential cation channel subfamily C member 4)
- TTC28 (tetratricopeptide repeat domain 28)
- UACA (uveal autoantigen with coiled-coil domains and ankyrin repeats)
- VGLL2 (vestigial like family member 2)
- VGLL3 (vestigial like family member 3)
- ZFHX4 (zinc finger homeobox 4)
